Structure: cardiogenic splanchnic mesoderm
Species: Mus musculus
Database: Alliance of Genome Resources curated wild-type expression
Identifier: EMAPA:37992
Parent terms: part of splanchnopleure
Child terms with annotated genes: secondary heart field (74); primary heart field (14)
Aspect: anatomical structure

Genes expressed here (8):
- Hopx (HOP homeobox): (TS13, RNA in situ) PMID:12297046; (TS12, RNA in situ) PMID:12297045; 2 more
- Hoxa1 (homeobox A1): (TS13, RNA in situ) PMID:21385575; (TS12, RNA in situ) PMID:21385575
- Isl1 (ISL1 transcription factor, LIM/homeodomain): (TS11, RNA in situ) PMID:19580802
- Mef2b (myocyte enhancer factor 2B): (TS11, RNA in situ) PMID:8668199; (TS12, RNA in situ) PMID:8668199
- Myh6 (myosin, heavy polypeptide 6, cardiac muscle, alpha): (TS12, RT-PCR) PMID:9389458
- Myl2 (myosin, light polypeptide 2, regulatory, cardiac, slow): (TS12, RT-PCR) PMID:9389458
- Nkx2-5 (NK2 homeobox 5): (TS11, RNA in situ) PMID:12297045; (TS12, RT-PCR) PMID:9389458; 1 more
- Tbx18 (T-box18): (TS13, RNA in situ) PMID:18448090

Further genes annotated to more specific terms (71):
- Plvap (plasmalemma vesicle associated protein)
- Ccdc117 (coiled-coil domain containing 117)
- Kif7 (kinesin family member 7)
- Mapk3 (mitogen-activated protein kinase 3)
- Ift140 (intraflagellar transport 140)
- Foxf1 (forkhead box F1)
- Meis1 (Meis homeobox 1)
- Hoxb1 (homeobox B1)
- Notch1 (notch 1)
- Pias1 (protein inhibitor of activated STAT 1)
- Aldh1a2 (aldehyde dehydrogenase family 1, subfamily A2)
- Shroom3 (shroom family member 3)
- Aplnr (apelin receptor)
- Fbln1 (fibulin 1)
- Cc2d2a (coiled-coil and C2 domain containing 2A)
- Sumo1 (small ubiquitin-like modifier 1)
- Gata6 (GATA binding protein 6)
- Hand2 (heart and neural crest derivatives expressed 2)
- Evc2 (EvC ciliary complex subunit 2)
- Ptch1 (patched 1)
- Hes1 (hes family bHLH transcription factor 1)
- Six2 (sine oculis-related homeobox 2)
- Pcsk6 (proprotein convertase subtilisin/kexin type 6)
- Meis2 (Meis homeobox 2)
- Fgf8 (fibroblast growth factor 8)
- Cracd (capping protein inhibiting regulator of actin)
- Ift172 (intraflagellar transport 172)
- Gli1 (GLI-Kruppel family member GLI1)
- Mks1 (MKS transition zone complex subunit 1)
- Fendrr (Foxf1 adjacent non-coding developmental regulatory RNA)
- Gata4 (GATA binding protein 4)
- Bmp4 (bone morphogenetic protein 4)
- Prdm1 (PR domain containing 1, with ZNF domain)
- Tbx1 (T-box 1)
- Apln (apelin)
- Tbx5 (T-box 5)
- Sema3c (sema domain, immunoglobulin domain (Ig), short basic domain, secreted, (semaphorin) 3C)
- Mki67 (antigen identified by monoclonal antibody Ki 67)
- Mkks (McKusick-Kaufman syndrome)
- Mapk1 (mitogen-activated protein kinase 1)
- Arid3b (AT-rich interaction domain 3B)
- Pias2 (protein inhibitor of activated STAT 2)
- B9d1 (B9 protein domain 1)
- Osr1 (odd-skipped related transcription factor 1)
- Foxf2 (forkhead box F2)
- Hand1 (heart and neural crest derivatives expressed 1)
- Mef2c (myocyte enhancer factor 2C)
- Pbx1 (pre B cell leukemia homeobox 1)
- Pskh1 (protein serine kinase H1)
- Kdr (kinase insert domain protein receptor)
- Ift25 (intraflagellar transport 25)
- Zfp69 (zinc finger protein 69)
- Nphp3 (nephronophthisis 3 (adolescent))
- Pgm1 (phosphoglucomutase 1)
- Evc (EvC ciliary complex subunit 1)
- Ift74 (intraflagellar transport 74)
- Ccdc39 (coiled-coil domain containing 39)
- Crabp1 (cellular retinoic acid binding protein I)
- Pias4 (protein inhibitor of activated STAT 4)
- Sema3a (sema domain, immunoglobulin domain (Ig), short basic domain, secreted, (semaphorin) 3A)
- Sufu (SUFU negative regulator of hedgehog signaling)
- Ift27 (intraflagellar transport 27)
- Dnah11 (dynein, axonemal, heavy chain 11)
- Armh4 (armadillo-like helical domain containing 4)
- Dync2h1 (dynein cytoplasmic 2 heavy chain 1)
- Ift88 (intraflagellar transport 88)
- Nkx2-6 (NK2 homeobox 6)
- Myl7 (myosin, light polypeptide 7, regulatory)
- Fgf10 (fibroblast growth factor 10)
- Wnt4 (WNT family member 4)
- Cdkn1b (cyclin dependent kinase inhibitor 1B)
